Organism: Aspergillus nidulans FGSC A4
Source: Gene Ontology annotations
Aspect: molecular function
Evidence codes: IBA biological aspect of ancestor; IEA electronic annotation

Genes annotated directly (5):
- ANIA_01009 (L-rhamnose mutarotase): enables, IBA; IEA
- ANIA_03432 (uncharacterized protein): enables, IEA
- ANIA_04934 (SDR family NAD(P)-dependent oxidoreductase): enables, IBA
- ANIA_06037 (glucose-6-phosphate isomerase): enables, IEA
- ANIA_07588 (ribulose-phosphate 3-epimerase RPE1): enables, IEA

Further genes annotated to more specific terms (4):
ANIA_03184, ANIA_02951, ANIA_10222, ANIA_04727

GO term: racemase and epimerase activity, acting on carbohydrates and derivatives
Catalysis of a reaction that alters the configuration of one or more chiral centers in a carbohydrate molecule.
Identifier: GO:0016857
Parent terms: is a racemase and epimerase activity
Child terms with annotated genes: UDP-glucose 4-epimerase activity (2); aldose 1-epimerase activity (2); D-ribulose-phosphate 3-epimerase activity (1); glucose-6-phosphate 1-epimerase activity (2)
